Organism: Rattus norvegicus
Source: Wikipathways, Enrichment Map gene sets

Genes (32):
Crk Crkl Elk1 Fos Gab1 Grb2 Hgf Hras Itga1 Itgb1 Jun Map2k1 Map2k2 Map4k1 Mapk1 Mapk3 Mapk8 Met Pak1 Pik3ca Pten Ptk2 Ptk2b Ptpn11 Pxn
Raf1 Rap1a Rap1b Rasa1 Sos1 Src Stat3

Pathway: Hepatocyte growth factor receptor signaling
Identifier: WP94
